Organism: Homo sapiens
Source: Harmonizome dataset TargetScan Predicted Conserved microRNA Targets
Set type: microRNA
Association: target gene-microRNA associations predicted using conserved miRNA seed sequences
Measurement: association by computational motif search

Genes (35):
NSG2, TSN, WDR1, EGR1, ZNF608, TEAD3, ZNF282, MYOD1, NACC2, TFE3, PTPRU, CPEB1, WNK1, RAP1B, PRICKLE2, OTP, MTCH2, FAXC, STK4, SPATS2L, KCNK12, SNN, NFE2L1, NSD1, HOXA3,
CCNL2, TBC1D10B, HOXC8, OTX1, TFAP2A, BCL9L, RPS6KA3, PIP4K2A, TGFBR3, HELZ

Gene set: hsa-miR-518c
Link: http://www.targetscan.org/cgi-bin/targetscan/vert_70/targetscan.cgi?mirg=hsa-miR-518c
